ZNF41 (zinc finger protein 41)
Homo sapiens, ChEA3 tissue library, colon

Content: genes co-expressed with the factor in samples of this tissue

Co-expressed genes (300):
ZNF75D TLK1 DNAJC13 AC067945.3 CTC-250P20.1 SP1 EPC2 RP11-52I18.1 ZNF33A OSBP CTC-398G3.1 ATP5MGP4 ATP5PBP7 RP11-972K6.1 ARHGAP21 RPL30P15 RP11-402P6.3 RP11-402P6.4 CTB-85P21.1 RPL7AP2 AC097711.1 SETD2 RP11-419N10.5 CTB-88F18.4 FKTN
PPIAP15 RP11-730G20.2 RPL21P65 BICRAL AC015688.3 NIPBL TOPORS ZFP91 RAD50 IPO8 TUT7 PAFAH1B1 PSMB3P2 RP11-182N22.7 HMGXB4 TRIP11 RALGAPB FNBP1L RP11-54C4.2 KTN1 RP11-313P13.4 TUBB8P9 FIG4 NEMF NIFKP3
RP11-156F23.2 DENND10P1 MRPL35P4 GOLGA4 CACYBPP2 BTF3P2 CNN2P4 FERP1 TRIP12 STRN KDM3B SACM1L RP11-218F4.2 DLG1 UTP14C SLTM ING3 RPL14P3 UFL1 LNX2 TMF1 DICER1 ITSN2 C1QBPP2 RP11-274B21.1
BOD1L1 RP11-274J2.1 NCOA2 CEACAMP2 SMC5 GNAQ WASHC2C BMP2K GPBP1L1 UBE3A DYNLL1P3 LRRC8D PRRC2C GRPR ZNF644 EEA1 PDCL3P6 DDI2 RP11-333A23.2 WWP1 ZC3H11A ZCCHC7 EIF4G3 ARFGEF1 RIMOC1
ZNF12 ZSCAN29 CCDC93 SHLD2 PPP1CB ETF1P1 ECPAS RAB22A LZIC KRIT1 PBRM1 SPDYE10 KMT2E BIVM-ERCC5 KIAA0232 RP11-701I24.1 RC3H1 PABPC1P7 ABHD17B MED14 PRDM4 ATP2B1 FAR1 QRSL1 ZNF587B
POLR3C PDIK1L USP12 RP4-591B8.2 MMUT ASS1P1 BRAF IGKV1OR-2 TNMD MTND2P9 TAX1BP1 ARID4A EIF3KP1 THOC2 PRKAA1 EEIG2 OSBPL11 RPL23P2 NSD3 UBE2V1P1 IDE HMGB1P45 SMC6 SCAF8 AIMP1P1
NPM1P38 KB-1247B1.1 EFCAB14 RP11-310A13.2 RP3-510O8.3 USP24 SYNJ2BP H2AZP4 RAB3GAP1 ADH5P2 RNF6 ZBTB5 AC015849.14 SOS2 ERBIN VDAC1P13 PWWP2A CTCF RP11-395P16.1 CCT7P1 RPS4XP19 HUS1 HECTD1 AKAP9 PRELID3BP3
BNIP3P8 TPT1P10 ZFP62 TRAF6 PPP1R21 ASH1L ASAP2 RP11-320A16.1 ZDHHC23 SNRPCP20 DDX59 DCLRE1CP1 DOCK1 TRAPPC13 TRAPPC10 GTF2F2P1 YWHAZP3 RP11-345K20.2 GTF3C3 BPTF TUBB4BP2 CICP16 SH3D19 FDPSP4 USF3
RP11-163E9.1 RP11-401E5.2 FMR1 ZBTB38 CTB-2L9.1 TPMTP2 ANKIB1 SETP22 PGGT1B ANKRD17 VPS41 ZNF318 NSD1 AKAP11 SLC38A1 RP13-824C8.2 CD2AP PPP6R3 RP11-361F15.5 UBE3B RPL26P31 CH17-53B9.2 RP11-440G2.2 RPL5P26 KNOP1P4
RPS24P16 CNOT1 HMGB2P1 ZCCHC2 AGGF1 FNIP2 IQGAP2 XXYAC-YRM2136_A.2 PRKAR2A PTAR1 LNPK SUMO2P20 COPB1 RP11-69M1.4 RANBP2 RP1-136J15.5 RP11-1O7.1 HMGN2P36 EIF4EP3 AC006978.6 ABC7-42391500H16.4 AC016716.1 MAPRE1P3 TRIM10 AF277315.13
EIF1P5 ROCK2 SH2D4A COX7CP1 MTND1P20 RP11-520P18.1 RPS7P13 AC016700.4 TUBB4AP1 RP11-526D8.11 RP11-757H14.2 RPL23AP73 CAPRIN1 RP4-607J2.1 SUPT4H1P2 LYPLA1P2 RPL30P12 MED13 AC010492.5 THAP12P7 DMXL1 RP4-535B20.2 SACK1B ARF4P3 CHCHD2P7
CICP5 RP11-136I13.1 RP1-172N19.4 GYG1P1 USP7 RP11-489C13.1 RP11-272G22.3 NRIP1 RP11-334L9.1 USP16 TMEM131 SCAF11 RASA1 CH17-264B6.4 ATP5PBP3 AC010240.3 RP11-745I13.1 GOLIM4 SERINC3 SPDYE3 EIF5P1 S100A11P1 LTN1 ST13P16 NSFP1
